# Carney-Stratakis syndrome

Organism: Xenopus laevis
Source: Alliance of Genome Resources disease annotations
Evidence codes: IEA electronic annotation

A syndrome that is characterized by the presence of multicentric paragangliomas and multifocal gastrointestinal stromal sarcoma tumors.

Associated genes (6):
- sdhb.L (succinate dehydrogenase complex subunit B, iron sulfur (Ip) L homeolog): implicated via orthology, IEA based on SDHB (Hsa)
- sdhd.S (succinate dehydrogenase complex subunit D, integral membrane protein S homeolog): implicated via orthology, IEA based on SDHD (Hsa)
- sdhb.S (succinate dehydrogenase complex subunit B, iron sulfur (Ip) S homeolog): implicated via orthology, IEA based on SDHB (Hsa)
- sdhd.L (succinate dehydrogenase complex subunit D, integral membrane protein L homeolog): implicated via orthology, IEA based on SDHD (Hsa)
- sdhc.S (succinate dehydrogenase complex subunit C S homeolog): implicated via orthology, IEA based on SDHC (Hsa)
- sdhc.L (succinate dehydrogenase complex subunit C L homeolog): implicated via orthology, IEA based on SDHC (Hsa)

Identifier: DOID:0080533
Synonyms: Carney dyad; gist-paraganglioma dyad; paraganglioma and gastric stromal sarcoma; paraganglioma and gastric stromal sarcoma syndrome; paraganglioma and gastrointestinal stromal tumor
Parent terms: is a autosomal dominant disease; is a paraganglioma; is a syndrome; is a gastrointestinal stromal tumor
